neuron cell-cell adhesion (GO:0007158)
Drosophila melanogaster, FlyEnrichr library GO Biological Process GeneRIF

Set type: genes linked to the term through PubMed papers that mention both

Genes (11):
Ama, Lis-1, Nrt, Abl, tutl, Dhc64C, wrapper, Nrx-IV, stan, Zasp52, nudE
